Phenotype: abnormally localised foregut
Species: Xenopus laevis
Database: Xenbase phenotype annotations
Description: An abnormally localised foregut.
Identifier: XPO:0126608
Synonyms: abnormal position of foregut

Genes whose perturbation gives this phenotype (2):
- sfrp5.L (secreted frizzled-related protein 5 L homeolog): morpholino injection PMID:18981481
- sfrp5.S (secreted frizzled-related protein 5 S homeolog): morpholino injection PMID:18981481
